Organism: Homo sapiens
Source: Harmonizome dataset GO Biological Process Annotations
Set type: biological process
Association: gene-biological process associations from curated gene annotations
Measurement: association by literature curation

Genes (25):
- ALDH1A2 (aldehyde dehydrogenase 1 family member A2)
- AMBRA1 (autophagy and beclin 1 regulator 1)
- C2CD3 (C2 domain containing 3 centriole elongation regulator)
- DCHS1 (dachsous cadherin-related 1)
- DVL1 (dishevelled segment polarity protein 1)
- EPHA2 (EPH receptor A2)
- GRHL2 (grainyhead like transcription factor 2)
- HES5 (hes family bHLH transcription factor 5)
- INKA1 (inka box actin regulator 1)
- NF1 (neurofibromin 1)
- NOTCH1 (notch receptor 1)
- PHGDH (phosphoglycerate dehydrogenase)
- PKD1 (polycystin 1, transient receptor potential channel interacting)
- PKD2 (polycystin 2, transient receptor potential cation channel)
- PLOD3 (procollagen-lysine,2-oxoglutarate 5-dioxygenase 3)
- PLXNA2 (plexin A2)
- PROX1 (prospero homeobox 1)
- SALL2 (spalt like transcription factor 2)
- SEMA3C (semaphorin 3C)
- STIL (STIL centriolar assembly protein)
- TCF7 (transcription factor 7)
- TCF7L2 (transcription factor 7 like 2)
- TRIM71 (tripartite motif containing 71)
- ZFP36L1 (ZFP36 like 1 zinc finger CCCH-type)
- ZNF358 (zinc finger protein 358)

Gene set: neural tube development
The process whose specific outcome is the progression of the neural tube over time, from its formation to the mature structure. The mature structure of the neural tube exists when the tube has been segmented into the forebrain, midbrain, hindbrain and spinal cord regions. In addition neural crest has budded away from the epithelium. (Gene Ontology, GO_0021915)
Link: http://amigo.geneontology.org/amigo/term/GO:0021915
